# regulation of cysteine-type endopeptidase activity involved in apoptotic signaling pathway

Organism: Homo sapiens
Source: Harmonizome dataset GO Biological Process Annotations
Set type: biological process
Association: gene-biological process associations from curated gene annotations
Measurement: association by literature curation

Any process that modulates the frequency, rate or extent of cysteine-type endopeptidase activity involved in apoptotic signaling pathway. (Gene Ontology, GO_2001267)

Genes (10):
BAX, GSN, HTRA2, JAK2, MMP9, NLE1, PARK7, PLAUR, SMAD3, TFAP4

Link: http://amigo.geneontology.org/amigo/term/GO:2001267
